Organism: Homo sapiens
Source: Human Protein Atlas (part 3 of 3)

Genes, continued:
- GPATCH8 (G-patch domain containing 8): (tissue enriched, 2282392.5 Intensity)
- EPHX3: (tissue enriched, 1845874.4 Intensity)
- STAT4: (group enriched, 3377187.8 Intensity)
- JUN: (tissue enriched, 1203884.1 Intensity)
- SUFU: (group enriched, 276860.6 Intensity)
- ZNF354A: (tissue enriched, 234044.5 Intensity)
- SUN3: (tissue enriched, 376622.7 Intensity)
- FBXO45: (tissue enhanced, 21623532.3 Intensity)
- WNT2B: (group enriched, 1289324.0 Intensity)
- PCSK2: (group enriched, 5718252.1 Intensity)
- DEAF1: (tissue enriched, 390763.5 Intensity)
- PRNP: (group enriched, 27176443.6 Intensity)
- ENKD1: (group enriched, 8169400.0 Intensity)
- SPIRE1: (group enriched, 709814.6 Intensity)
- DMBT1: (tissue enriched, 209995855.0 Intensity)
- MEP1B: (tissue enriched, 32241513.5 Intensity)
- USP34 (ubiquitin specific peptidase 34): (tissue enriched, 6051332.3 Intensity)
- PDE4D: (tissue enhanced, 2473161.4 Intensity)
- USH1C: (tissue enriched, 4105217.7 Intensity)
- DCAF11: (tissue enhanced, 13291323.1 Intensity)
- GLOD5: (group enriched, 2837083.5 Intensity)
- RNASE7: (group enriched, 14202543.3 Intensity)
- FLRT3: (group enriched, 5136804.8 Intensity)
- MSH3 (mutS homolog 3): (group enriched, 2398471.1 Intensity)
- SPTLC3: (tissue enriched, 89145.9 Intensity)
- CLOCK: (tissue enriched, 25570.6 Intensity)
- NRDE2: (group enriched, 16030.8 Intensity)
- RAB11A: (group enriched, 588492.2 Intensity)
- GRAP (GRB2 related adaptor protein): (group enriched, 4471191.5 Intensity)
- PRPH: (group enriched, 227380498.2 Intensity)
- B3GALT6 (beta-1,3-galactosyltransferase 6): (group enriched, 663334.6 Intensity)
- ARHGAP27: (group enriched, 39882777.9 Intensity)
- NHSL3: (tissue enriched, 2088173.3 Intensity)
- ENTPD2: (group enriched, 972927.7 Intensity)
- GREB1L: (group enriched, 1041782.1 Intensity)
- CALCA: (group enriched, 1798572.0 Intensity)
- FER1L6: (tissue enriched, 65460.4 Intensity)
- KATNB1: (group enriched, 2443296.7 Intensity)
- TAF6: (tissue enriched, 2482733.7 Intensity)
- BMX: (group enriched, 3244.9 Intensity)
- MRGPRX4: (tissue enriched, 24587321.7 Intensity)
- GULP1: (group enriched, 3725710.7 Intensity)
- LPAR1: (tissue enriched, 1908162.3 Intensity)
- RCOR1: (group enriched, 980038.5 Intensity)
- MSLNL: (tissue enriched, 7554692.1 Intensity)
- CD163L1: (group enriched, 4711971.8 Intensity)
- GTF3C1: (tissue enhanced, 2592407.2 Intensity)
- XDH: (group enriched, 64425339.0 Intensity)
- SRSF5: (tissue enriched, 48391720.6 Intensity)
- PIM1 (Pim-1 proto-oncogene, serine/threonine kinase): (group enriched, 933916.5 Intensity)
- RASA3: (tissue enhanced, 13132323.4 Intensity)
- SCGN: (tissue enhanced, 19712935.4 Intensity)
- NCOA1 (nuclear receptor coactivator 1): (group enriched, 2358373.2 Intensity)
- EDA2R (ectodysplasin A2 receptor): (tissue enriched, 258856.6 Intensity)
- ASB16: (tissue enriched, 20970.4 Intensity)
- SPC25: (group enriched, 901228.5 Intensity)
- AKR1B10: (tissue enriched, 249251282.8 Intensity)
- S100G: (tissue enriched, 97550348.1 Intensity)
- DENND1A: (tissue enriched, 34168331.0 Intensity)
- KRT10: (tissue enhanced, 16010350706.3 Intensity)
- RAB39B: (group enriched, 2956528.5 Intensity)
- CCDC134: (group enriched, 5731750.1 Intensity)
- RAVER2 (ribonucleoprotein, PTB binding 2): (tissue enriched, 251229.3 Intensity)
- RFK: (tissue enriched, 4757583.6 Intensity)
- C1orf35 (chromosome 1 open reading frame 35): (group enriched, 5257059.5 Intensity)
- EML1: (tissue enhanced, 159147804.1 Intensity)
- PM20D1: (tissue enhanced, 15268930.1 Intensity)
- BAIAP2L2: (tissue enriched, 8462897.7 Intensity)
- HEATR5A: (group enriched, 1153438.0 Intensity)
- ITPRID1: (group enriched, 10463998.8 Intensity)
- FRMPD3: (tissue enriched, 4482771.5 Intensity)
- PLA2G4D: (tissue enriched, 2030388.4 Intensity)
- LLGL1: (tissue enhanced, 19857655.6 Intensity)
- ENPP7 (ectonucleotide pyrophosphatase/phosphodiesterase 7): (group enriched, 4781357.2 Intensity)
- FBXW2 (F-box and WD repeat domain containing 2): (group enriched, 626282.8 Intensity)
- WAPL: (group enriched, 1317528.0 Intensity)
- TP53I11 (tumor protein p53 inducible protein 11): (group enriched, 3284148.9 Intensity)
- DENND11 (DENN domain containing 11): (tissue enhanced, 3144501.0 Intensity)
- PCBP3: (group enriched, 28738.3 Intensity)
- SLF1: (tissue enriched, 1691452.7 Intensity)
- VPS72: (group enriched, 994148.6 Intensity)
- FABP7: (group enriched, 54718976.6 Intensity)
- GAST: (tissue enriched, 10186445.7 Intensity)
- CLPTM1: (tissue enhanced, 9155210.1 Intensity)
- ZSWIM8: (group enriched, 1368745.2 Intensity)
- CLUH (CLUH binding protein of NUMT mRNA): (tissue enhanced, 11858531.2 Intensity)
- KRT33B: (group enriched, 14706015.3 Intensity)
- ZBTB43: (group enriched, 12027.5 Intensity)
- DOCK4: (group enriched, 7490541.8 Intensity)
- TRIP6: (tissue enhanced, 49477931.4 Intensity)
- CCDC148: (tissue enriched, 23940.7 Intensity)
- LY6D (lymphocyte antigen 6 family member D): (tissue enhanced, 119122272.9 Intensity)
- ZMYM2: (tissue enriched, 393830.4 Intensity)
- SEMA3B: (group enriched, 3928925.6 Intensity)
- BTN1A1: (group enriched, 1089960.6 Intensity)
- CD3E: (group enriched, 1569034.7 Intensity)
- NKAIN4: (group enriched, 36644600.8 Intensity)
- ZCCHC24: (group enriched, 742953.7 Intensity)
- SGO2: (tissue enriched, 12034.9 Intensity)
- ST6GAL1: (group enriched, 1366836.5 Intensity)
- EHMT1: (group enriched, 475630.1 Intensity)
- SIRPG: (group enriched, 928243.8 Intensity)
- TNFAIP6: (tissue enriched, 3605.1 Intensity)
- PPP1R10 (protein phosphatase 1 regulatory subunit 10): (group enriched, 729874.1 Intensity)
- FNDC1: (tissue enriched, 322548.7 Intensity)
- BRD9 (bromodomain containing 9): (group enriched, 486428.3 Intensity)
- CCDC170: (group enriched, 58415367.6 Intensity)
- DHRS11: (tissue enriched, 100990168.8 Intensity)
- PSD4: (group enriched, 2568960.6 Intensity)
- GATAD1: (group enriched, 81851.0 Intensity)
- NIP7: (group enriched, 579123.5 Intensity)
- ZC3H13: (group enriched, 1350418.8 Intensity)
- CUL7 (cullin 7): (tissue enriched, 2850997.7 Intensity)
- COMMD4: (tissue enhanced, 5815320.1 Intensity)
- EPN3: (tissue enhanced, 522918.4 Intensity)
- SORT1: (group enriched, 12452564.7 Intensity)
- ALLC: (group enriched, 29833.8 Intensity)
- EEF1AKMT2: (tissue enriched, 4410668.9 Intensity)
- ANAPC1: (group enriched, 25336708.6 Intensity)
- UBP1: (tissue enhanced, 830080.9 Intensity)
- CCDC198 (coiled-coil domain containing 198): (tissue enriched, 18317.5 Intensity)
- CASP1: (tissue enhanced, 80962624.3 Intensity)
- KRT85: (group enriched, 41379527.4 Intensity)
- QSOX2: (tissue enriched, 9852958.1 Intensity)
- BMP5: (tissue enriched, 1786.2 Intensity)
- TBC1D20: (tissue enriched, 3425159.7 Intensity)
- TMEM59: (group enriched, 457193.9 Intensity)
- CRISP3: (group enriched, 14132459.6 Intensity)
- NPR1: (tissue enhanced, 9348259.6 Intensity)
- LRRC19: (group enriched, 5145.3 Intensity)
- RTF2 (replication termination factor 2): (group enriched, 920242.6 Intensity)
- SPATA18: (tissue enriched, 84860887.6 Intensity)
- KRT25: (group enriched, 17099.8 Intensity)
- ZNF559: (tissue enriched, 2727596.4 Intensity)
- IGKV1D-8: (group enriched, 28212.1 Intensity)
- SORCS2: (group enriched, 5203294.0 Intensity)
- DPEP2 (dipeptidase 2): (tissue enriched, 715087.2 Intensity)
- TRMT13: (tissue enriched, 17340.9 Intensity)
- LARP4: (tissue enhanced, 728996.7 Intensity)
- ATP8B1: (tissue enhanced, 26801490.7 Intensity)
- TOPAZ1: (tissue enriched, 526442.7 Intensity)
- PGAP4: (group enriched, 460473.3 Intensity)
- FUOM (fucose mutarotase): (group enriched, 3613270.6 Intensity)
- SCGB1D2: (tissue enhanced, 694387847.5 Intensity)
- SACK1E: (group enriched, 21998.3 Intensity)
- XPNPEP3 (X-prolyl aminopeptidase 3): (tissue enriched, 25057413.4 Intensity)
- LIN9: (group enriched, 8527.7 Intensity)
- TAGLN: (tissue enhanced, 10537126533.9 Intensity)
- HIC1: (tissue enriched, 17617570.6 Intensity)
- CD53: (group enriched, 1657700.9 Intensity)
- NOTCH4: (tissue enriched, 2047013.4 Intensity)
- DLC1: (tissue enriched, 854855.8 Intensity)
- KIF1B: (tissue enriched, 10065096.3 Intensity)
- ABCB7 (ATP binding cassette subfamily B member 7): (tissue enhanced, 7828749.3 Intensity)
- PTGFRN: (tissue enhanced, 211830258.2 Intensity)
- UTP25: (tissue enhanced, 312571.8 Intensity)
- TLL1: (tissue enriched, 2274594.1 Intensity)
- AP5S1: (tissue enriched, 3986268.7 Intensity)
- BCO1: (tissue enriched, 95822.7 Intensity)
- FGD5: (group enriched, 4525842.7 Intensity)
- BRF1: (group enriched, 80865.7 Intensity)
- WDR6: (group enriched, 546827.9 Intensity)
- TMTC3: (tissue enriched, 14689594.1 Intensity)
- MCC: (tissue enriched, 1814877.7 Intensity)
- TRAF6: (group enriched, 3523778.0 Intensity)
- ROBO2: (group enriched, 4424658.7 Intensity)
- NSMCE3: (group enriched, 744052.4 Intensity)
- TRAV12-3: (tissue enriched, 1087961.2 Intensity)
- SCGB2A2 (secretoglobin family 2A member 2): (tissue enhanced, 768040019.2 Intensity)
- ABHD4: (tissue enhanced, 166887.0 Intensity)
- MXRA5: (group enriched, 303482.2 Intensity)
- APOBEC3C: (tissue enhanced, 973525.4 Intensity)
- CPT1A (carnitine palmitoyltransferase 1A): (tissue enhanced, 41555457.3 Intensity)
- CREBRF: (group enriched, 5472703.0 Intensity)
- KLK5: (group enriched, 5805028.1 Intensity)
- STK33: (tissue enriched, 2451707.5 Intensity)
- DEFA6: (tissue enriched, 19015117.7 Intensity)
- ALPI: (tissue enriched, 113118023.3 Intensity)
- RFC3: (group enriched, 947189.4 Intensity)
- DUSP7: (tissue enriched, 240138.7 Intensity)
- ARL6IP4: (tissue enhanced, 5185265.7 Intensity)
- DDX28: (tissue enhanced, 100089.1 Intensity)
- PLCXD1: (tissue enriched, 167941.0 Intensity)
- SEMA7A: (tissue enhanced, 5925625.4 Intensity)
- KCTD10: (group enriched, 1955770.0 Intensity)
- FAM43A: (tissue enriched, 10932.7 Intensity)
- SRFBP1: (tissue enriched, 528903.4 Intensity)
- RCOR3: (tissue enhanced, 1476356.7 Intensity)
- DNAJC10: (tissue enhanced, 22118229.2 Intensity)
- FAM135A: (tissue enriched, 271667.0 Intensity)
- HEATR1: (tissue enriched, 6279764.0 Intensity)
- FERRY3: (tissue enhanced, 8751457.5 Intensity)
- HTRA4: (group enriched, 1462591.1 Intensity)
- TUBGCP4: (group enriched, 1595112.9 Intensity)
- FAM234B: (tissue enriched, 1679531.0 Intensity)
- SACK1B: (tissue enriched, 127976.2 Intensity)
- SPRR3: (tissue enhanced, 69829740.0 Intensity)
- C14orf39: (group enriched, 117398.1 Intensity)
- ARHGEF40: (group enriched, 5135897.8 Intensity)
- WDR70: (tissue enhanced, 1454115.4 Intensity)
- SLC5A7: (tissue enriched, 8522.8 Intensity)
- DHX40 (DEAH-box helicase 40): (group enriched, 167764.6 Intensity)
- PTP4A1: (group enriched, 236878.2 Intensity)
- LY6H: (group enriched, 7236722.5 Intensity)
- MCM6: (group enriched, 22721529.6 Intensity)
- CCKAR: (group enriched, 8551.2 Intensity)
- ST3GAL6 (ST3 beta-galactoside alpha-2,3-sialyltransferase 6): (group enriched, 705685.5 Intensity)
- CCDC92: (group enriched, 2331101.0 Intensity)
- MUC5AC: (group enriched, 26794633.5 Intensity)
- HLA-DRA: (group enriched, 111164897.2 Intensity)
- TGM5: (tissue enhanced, 30731512.6 Intensity)
- KRT77: (tissue enriched, 297518947.8 Intensity)
- BRIX1: (tissue enriched, 32602183.2 Intensity)
- PDCD1: (group enriched, 3400884.9 Intensity)
- SGPL1: (tissue enriched, 35759840.8 Intensity)
- CAMKK2: (group enriched, 25832105.5 Intensity)
- FMNL1: (group enriched, 21216560.9 Intensity)
- MDC1: (group enriched, 4306528.0 Intensity)
- SYTL2: (group enriched, 810580.9 Intensity)
- GPR108: (group enriched, 280467.4 Intensity)
- AKAP8: (group enriched, 663229.7 Intensity)
- HLA-DPA1: (group enriched, 10315865.9 Intensity)
- SLC28A2: (tissue enriched, 2565366.7 Intensity)
- PAN2: (group enriched, 508870.0 Intensity)
- ARL1: (tissue enhanced, 20677781.1 Intensity)
- ETV6: (group enriched, 1283951.3 Intensity)
- SOX9: (tissue enriched, 30921714.1 Intensity)
- RSF1: (tissue enhanced, 2023224.3 Intensity)
- KLHL21: (tissue enriched, 91869.6 Intensity)
- ZSWIM3: (tissue enriched, 9975.5 Intensity)
- NEU2: (tissue enhanced, 150153716.8 Intensity)
- HLA-DRB1: (group enriched, 25876464.9 Intensity)
- FUT4: (group enriched, 96360.1 Intensity)
- SEC16B (SEC16 homolog B, endoplasmic reticulum export factor): (group enriched, 2961443.2 Intensity)
- CTSE: (group enriched, 16069225.8 Intensity)
- AURKA: (tissue enriched, 2217027.3 Intensity)
- RAB19: (group enriched, 64791.5 Intensity)
- TSLIG2: (tissue enhanced, 6656672.2 Intensity)
- STARD5: (group enriched, 1778507.6 Intensity)
- UEVLD: (tissue enhanced, 6512852.8 Intensity)
- IL18R1: (group enriched, 178395.4 Intensity)
- CFLAR: (tissue enriched, 341568.8 Intensity)
- DNAH10: (tissue enriched, 1854066.1 Intensity)
- ABCG2 (ATP binding cassette subfamily G member 2 (JR blood group)): (tissue enriched, 3450854.1 Intensity)
- SNIP1: (group enriched, 163289.0 Intensity)
- ZNF326: (tissue enhanced, 11061028.3 Intensity)
- TRAPPC11: (tissue enhanced, 4544605.6 Intensity)
- PTX4: (tissue enriched, 581427.0 Intensity)
- ACVRL1: (tissue enriched, 612171.6 Intensity)
- CRNKL1: (tissue enhanced, 10319917.4 Intensity)
- PDP2: (group enriched, 155466.3 Intensity)
- POGLUT1: (tissue enhanced, 4950316.8 Intensity)
- EDEM2: (group enriched, 141456.2 Intensity)
- WDR33: (group enriched, 7282604.4 Intensity)
- ADGRL2: (tissue enhanced, 17670487.1 Intensity)
- HSD17B4: (group enriched, 131395619.2 Intensity)
- JAG1: (group enriched, 82624.3 Intensity)
- CTDSPL2: (group enriched, 747459.3 Intensity)
- NEK3: (group enriched, 568798.3 Intensity)
- ABCB1: (tissue enhanced, 3491920.0 Intensity)
- PWWP2B: (tissue enriched, 8336.4 Intensity)
- NAIF1: (tissue enriched, 8987.0 Intensity)
- ABCC4: (group enriched, 47018449.9 Intensity)
- PRKCH (protein kinase C eta): (group enriched, 1258016.3 Intensity)
- SIRAL2: (group enriched, 66071.9 Intensity)
- POLG: (tissue enhanced, 6667544.9 Intensity)
- PLA2G4B: (tissue enriched, 14846.3 Intensity)
- AGBL3: (tissue enriched, 551773.9 Intensity)
- SP100 (SP100 nuclear body protein): (tissue enhanced, 36462514.5 Intensity)
- TTYH3: (group enriched, 20763305.4 Intensity)
- ADAMTSL4: (group enriched, 1110715.8 Intensity)
- DDX55: (group enriched, 1099270.3 Intensity)
- USP9Y: (tissue enriched, 294962.2 Intensity)
- CALHM2: (group enriched, 301084.8 Intensity)
- SH3BP4: (tissue enhanced, 862969.1 Intensity)
- JAM2: (tissue enhanced, 21118942.5 Intensity)
- GPKOW: (tissue enhanced, 4702563.7 Intensity)
- FBXO30: (group enriched, 3827695.5 Intensity)
- DNTTIP2: (group enriched, 4120749.5 Intensity)
- VPS13B: (tissue enriched, 1558444.9 Intensity)
- TRIP13: (group enriched, 1502815.7 Intensity)
- CDK7: (tissue enhanced, 1119343.0 Intensity)
- DDC: (group enriched, 38239545.2 Intensity)
- VRK2: (group enriched, 694284.8 Intensity)
- SMC6: (group enriched, 2656665.4 Intensity)
- CLCA4: (group enriched, 2384897.1 Intensity)
- ABI2: (group enriched, 4867746.9 Intensity)
- BANK1: (group enriched, 6001862.5 Intensity)
- IL33: (tissue enhanced, 5439206.6 Intensity)
- CACNA2D4: (group enriched, 828284.6 Intensity)
- C1orf94: (tissue enriched, 7763.7 Intensity)
- AGR2: (group enriched, 1691119184.2 Intensity)
- NLE1 (notchless homolog 1): (tissue enhanced, 913629.7 Intensity)
- GOLGA1: (tissue enriched, 11897941.7 Intensity)
- IGHE (immunoglobulin heavy constant epsilon): (group enriched, 201398.9 Intensity)
- FRMD6: (group enriched, 12160.5 Intensity)
- HSPB8: (group enriched, 48547061.2 Intensity)
- HACD4: (tissue enriched, 116216.8 Intensity)
- DDX54: (tissue enhanced, 3509309.8 Intensity)
- TMEM35A: (group enriched, 17041477.5 Intensity)
- GOLM1: (group enriched, 100898247.7 Intensity)
- PSME4: (group enriched, 1392917.7 Intensity)
- ANKDD1B (ankyrin repeat and death domain containing 1B): (tissue enriched, 32399.6 Intensity)
- LAYN: (group enriched, 113622.0 Intensity)
- ZNF451: (tissue enhanced, 2623740.6 Intensity)
- PTBP2: (tissue enhanced, 2960767.2 Intensity)
- SIK3: (tissue enhanced, 5506599.8 Intensity)
- RALGPS1: (tissue enriched, 23322.2 Intensity)
- NKAPD1: (tissue enriched, 293766.9 Intensity)
- DHX32: (tissue enhanced, 1519340.9 Intensity)
- PTPN22 (protein tyrosine phosphatase non-receptor type 22): (group enriched, 54471.8 Intensity)
- CACNA1C: (tissue enriched, 2430111.7 Intensity)
- ZNF705A: (tissue enriched, 19249.5 Intensity)
- CXCL11: (group enriched, 2083096.6 Intensity)
- ARSF: (group enriched, 2091121.1 Intensity)
- ETS1: (group enriched, 997514.7 Intensity)
- UBR7: (tissue enhanced, 6599456.4 Intensity)
- ACE2: (group enriched, 6364185.6 Intensity)
- PLA2G2A (phospholipase A2 group IIA): (group enriched, 9905612.8 Intensity)
- PRUNE2: (group enriched, 23522754.4 Intensity)
- CYP2S1: (tissue enhanced, 7072440.4 Intensity)
- TRIM11: (tissue enriched, 382369.7 Intensity)
- RANBP10: (tissue enhanced, 4485829.9 Intensity)
- PDGFD: (group enriched, 591899.2 Intensity)
- RAB11FIP3: (tissue enhanced, 2361397.8 Intensity)
- ZNF26: (tissue enriched, 299199.9 Intensity)
- MCRIP1: (tissue enhanced, 62756782.6 Intensity)
- PHF10: (group enriched, 1041812.9 Intensity)
- CAPNS2: (group enriched, 2779779.4 Intensity)
- SLC60A1: (group enriched, 1728502.9 Intensity)
- TXNDC16 (thioredoxin domain containing 16): (group enriched, 252539.8 Intensity)
- UTP6: (group enriched, 339051.8 Intensity)
- TCHHL1: (tissue enriched, 755330.1 Intensity)
- CPA3: (tissue enhanced, 491404118.2 Intensity)
- DEFA5 (defensin alpha 5): (tissue enriched, 36430273.6 Intensity)
- PITPNM1: (tissue enhanced, 18590583.0 Intensity)
- KRT73: (group enriched, 371794.7 Intensity)
- HEPH: (group enriched, 20462441.6 Intensity)
- SMARCAD1: (group enriched, 714819.5 Intensity)
- P2RX4: (tissue enhanced, 35428.9 Intensity)
- FLG2: (tissue enhanced, 541355766.6 Intensity)
- SCYL2: (tissue enriched, 22435518.4 Intensity)
- UBE2C: (group enriched, 84782.8 Intensity)
- DQX1: (tissue enriched, 142118.6 Intensity)
- MAP3K6: (group enriched, 1572906.8 Intensity)
- DRGX: (group enriched, 9611005.4 Intensity)
- EGLN1: (tissue enriched, 14005444.8 Intensity)
- HPDL: (tissue enriched, 419147.9 Intensity)
- GRAP2: (group enriched, 10908570.8 Intensity)
- NOSIP: (tissue enhanced, 2236516.3 Intensity)
- KLHL14: (group enriched, 476062.0 Intensity)
- XRCC1: (tissue enhanced, 4669008.1 Intensity)
- SEPTIN4: (group enriched, 19794971.4 Intensity)
- TP53INP2: (tissue enhanced, 2456430.4 Intensity)
- RCCD1: (tissue enhanced, 1917892.0 Intensity)
- ARHGEF26: (tissue enriched, 1311727.2 Intensity)
- PIK3CG: (group enriched, 2145048.4 Intensity)
- ANO10: (tissue enhanced, 3920353.0 Intensity)
- ZC3HAV1L: (group enriched, 2232461.2 Intensity)
- DFFB: (tissue enhanced, 504346.5 Intensity)
- TM9SF2: (tissue enhanced, 24244957.5 Intensity)
- DTD2 (D-aminoacyl-tRNA deacylase 2): (tissue enhanced, 11965238.2 Intensity)
- STX10 (syntaxin 10): (tissue enhanced, 3571551.4 Intensity)
- SPRYD3: (group enriched, 2425492.3 Intensity)
- ANKFN1: (tissue enriched, 2390648.8 Intensity)
- ZBTB35: (group enriched, 406412.8 Intensity)
- MED12: (tissue enriched, 5358107.9 Intensity)
- ITPKA: (group enriched, 5666631.4 Intensity)
- PPP1R3D: (group enriched, 13884837.9 Intensity)
- HPS5: (tissue enhanced, 858152.4 Intensity)
- WDR82: (tissue enhanced, 17179149.7 Intensity)
- TGFBR2: (tissue enhanced, 1230588.4 Intensity)
- SLC35A1: (group enriched, 1136701.8 Intensity)
- SLC1A4: (group enriched, 20211923.0 Intensity)
- CACNB2: (group enriched, 108780.3 Intensity)
- TC2N (tandem C2 domains, nuclear): (group enriched, 2526883.7 Intensity)
- FAM50B: (group enriched, 909610.4 Intensity)
- WWC3: (group enriched, 762326.9 Intensity)
- ASB8: (tissue enriched, 2508.4 Intensity)
- AS3MT: (group enriched, 4256739.7 Intensity)
- SMIM8: (group enriched, 29814.8 Intensity)
- AKT1: (tissue enhanced, 5341759.1 Intensity)
- ARHGAP25: (group enriched, 59758924.8 Intensity)
- PUS1: (tissue enhanced, 5881956.2 Intensity)
- BAZ1A: (tissue enhanced, 1419071.8 Intensity)
- PLCH2 (phospholipase C eta 2): (group enriched, 12815618.0 Intensity)
- PHYHIP: (group enriched, 34972993.1 Intensity)
- FHOD1: (group enriched, 70946581.2 Intensity)
- BET1: (group enriched, 18227692.5 Intensity)
- RB1 (RB transcriptional corepressor 1): (tissue enhanced, 2053340.8 Intensity)
- SLC4A4 (solute carrier family 4 member 4): (group enriched, 35752409.4 Intensity)
- ONECUT1: (tissue enriched, 260800.0 Intensity)
- TRAM1: (group enriched, 1617398.3 Intensity)
- MCMBP: (tissue enhanced, 1975304.4 Intensity)
- HAUS3: (group enriched, 1681050.4 Intensity)
- PAPOLG: (tissue enriched, 22229.3 Intensity)
- SETDB2: (group enriched, 40746.6 Intensity)
- CDH19 (cadherin 19): (tissue enriched, 9607296.1 Intensity)
- GK2: (group enriched, 2843.8 Intensity)
- KPNA5: (tissue enriched, 326194.8 Intensity)
- DAAM1: (tissue enhanced, 12435014.3 Intensity)
- TBC1D8B (TBC1 domain family member 8B): (tissue enhanced, 12203368.0 Intensity)
- ZC3H18: (tissue enhanced, 22278472.6 Intensity)
- PRG4: (group enriched, 3777578.9 Intensity)
- CROT: (tissue enhanced, 1878058.6 Intensity)
- LGALS4: (tissue enriched, 523913672.9 Intensity)
- HS2ST1: (tissue enhanced, 2235925.2 Intensity)
- C6orf58: (group enriched, 200977509.1 Intensity)
- KIF11: (group enriched, 1413561.5 Intensity)
- ZNF653: (tissue enriched, 6558.3 Intensity)
- DSCAM: (tissue enriched, 77853.3 Intensity)
- KDM4A: (tissue enriched, 64444.4 Intensity)
- USP39: (tissue enhanced, 24045603.4 Intensity)
- TTC39B: (group enriched, 400117.9 Intensity)
- MTCH1: (tissue enhanced, 18955019.0 Intensity)
- FUT6: (group enriched, 7188318.5 Intensity)
- USP28: (tissue enriched, 9562024.4 Intensity)
- EMB: (group enriched, 815989.4 Intensity)
- ESRRB: (tissue enhanced, 418213.3 Intensity)
- FAM199X (family with sequence similarity 199, X-linked): (tissue enriched, 179056.4 Intensity)
- PCSK1: (group enriched, 7885715.0 Intensity)
- NMD3: (group enriched, 710508.3 Intensity)
- VILL: (group enriched, 3632730.9 Intensity)
- ROR1: (tissue enriched, 8749231.6 Intensity)
- TNFAIP3: (tissue enriched, 1893058.8 Intensity)
- HSD11B2: (group enriched, 3584151.0 Intensity)
- UBN2: (tissue enriched, 7907.9 Intensity)
- PRR14L: (group enriched, 1085794.7 Intensity)
- SON: (tissue enhanced, 66792415.2 Intensity)
- WIPI2: (tissue enriched, 46667618.8 Intensity)
- BCL11B: (tissue enriched, 716485.6 Intensity)
- TPBG: (tissue enriched, 23141939.1 Intensity)
- CNIH4: (tissue enhanced, 889321.4 Intensity)
- TCP11L2: (group enriched, 4695848.9 Intensity)
- NR1I3 (nuclear receptor subfamily 1 group I member 3): (group enriched, 1896081.8 Intensity)
- GNA12: (group enriched, 1189112.9 Intensity)
- ST8SIA2: (tissue enriched, 15855.8 Intensity)
- NOP14: (group enriched, 1593198.0 Intensity)
- C1QTNF2: (group enriched, 40063.9 Intensity)
- EPHA4: (group enriched, 3838199.3 Intensity)
- EDEM3: (tissue enriched, 55673899.6 Intensity)
- DSCC1: (tissue enriched, 238923.4 Intensity)
- CALCB: (tissue enriched, 1096327.4 Intensity)
- C1GALT1 (core 1 synthase, glycoprotein-N-acetylgalactosamine 3-beta-galactosyltransferase 1): (group enriched, 7860416.9 Intensity)
- CRACR2A: (tissue enhanced, 650076.4 Intensity)
- TRMT11: (tissue enhanced, 648596.0 Intensity)
- UBTF: (tissue enhanced, 23207782.3 Intensity)
- CRTC3: (group enriched, 132918.5 Intensity)
- TBL3: (tissue enhanced, 2589855.9 Intensity)
- ITGA11: (tissue enriched, 14138791.1 Intensity)
- EI24: (group enriched, 1991935.6 Intensity)
- MAML1: (group enriched, 1071181.3 Intensity)
- KLK12: (group enriched, 93630.3 Intensity)
- TAC1: (group enriched, 2115823.2 Intensity)
- TOE1 (target of EGR1, exonuclease): (group enriched, 223698.1 Intensity)
- CBLC: (tissue enriched, 16107.4 Intensity)
- CTTNBP2: (group enriched, 981186.3 Intensity)
- H2BC21: (group enriched, 32434290.9 Intensity)
- IL4I1: (group enriched, 8555652.7 Intensity)
- SNAPC4: (group enriched, 1652581.6 Intensity)
- TOMM20: (tissue enhanced, 34487081.6 Intensity)
- TIMP3: (group enriched, 2158599.2 Intensity)
- KLK14: (tissue enriched, 1193335.7 Intensity)
- PLAAT3: (group enriched, 1245520.2 Intensity)
- HECTD3: (tissue enhanced, 28091241.9 Intensity)
- S100B: (group enriched, 196826529.3 Intensity)
- FAM3D: (group enriched, 29755818.6 Intensity)
- CCDC9B: (group enriched, 351205.3 Intensity)
- PTRH2 (peptidyl-tRNA hydrolase 2): (group enriched, 1445645.3 Intensity)
- HCFC2: (tissue enriched, 2531781.0 Intensity)
- COG6: (tissue enhanced, 8485427.5 Intensity)
- RPS6KA5: (group enriched, 2905747.8 Intensity)
- UTP11: (tissue enhanced, 1718834.7 Intensity)
- LYPD8: (tissue enriched, 626032.7 Intensity)
- SLC5A1: (tissue enriched, 119911200.6 Intensity)
- POMC: (tissue enriched, 43527482.1 Intensity)
- C1QA: (tissue enriched, 28172659.7 Intensity)
- PHKB: (tissue enhanced, 77666261.3 Intensity)
- DENND4B: (tissue enhanced, 9016281.6 Intensity)
- MRPS15: (tissue enhanced, 1582805.9 Intensity)
- VIP: (group enriched, 104052587.8 Intensity)
- CDCA4: (tissue enriched, 1209935.8 Intensity)
- DBH: (tissue enhanced, 4223748.0 Intensity)
- LPAR2: (tissue enriched, 49336.6 Intensity)
- TSPAN15: (group enriched, 901810.3 Intensity)
- LYZ: (group enriched, 1376011320.3 Intensity)
- TOGARAM1: (group enriched, 1449928.8 Intensity)
- RILP: (group enriched, 3558370.2 Intensity)
- KRT2: (tissue enhanced, 8919594272.5 Intensity)
- IGKV1-16: (tissue enhanced, 2893678.8 Intensity)
- ADAMDEC1: (tissue enriched, 1173366.0 Intensity)
- COLEC10: (group enriched, 7403.4 Intensity)
- FOLH1: (group enriched, 9397246.8 Intensity)
- ACSL5: (group enriched, 167857492.6 Intensity)
- PCNT: (group enriched, 2760044.1 Intensity)
- TADA2B: (tissue enriched, 1072773.1 Intensity)
- SLC4A9: (tissue enriched, 324777.6 Intensity)
- MUC6: (tissue enriched, 1670808204.8 Intensity)
- PNLDC1: (tissue enriched, 25258.0 Intensity)
- ACTN3: (group enriched, 306600142.0 Intensity)
- RPP14: (group enriched, 39339.9 Intensity)
- RRAD: (tissue enhanced, 2722482.2 Intensity)
- OARD1: (tissue enriched, 22902771.2 Intensity)
- SERPINA12: (tissue enhanced, 99913169.3 Intensity)
- RIOK2: (group enriched, 58338.1 Intensity)
- CLIP2: (group enriched, 37228104.6 Intensity)
- CMIP: (tissue enriched, 3865739.9 Intensity)
- PXYLP1: (tissue enriched, 5432.0 Intensity)
- ENTPD7: (group enriched, 278313.7 Intensity)
- FGFR1: (group enriched, 172623.7 Intensity)
- WSCD1: (tissue enhanced, 3334568.4 Intensity)
- EHF: (group enriched, 212341.7 Intensity)
- EPCAM: (tissue enhanced, 20770505.4 Intensity)
- SCN7A: (tissue enhanced, 5372240.7 Intensity)
- PAPOLA: (tissue enhanced, 3461095.9 Intensity)
- CYTH1: (group enriched, 546573.0 Intensity)
- ZAP70: (group enriched, 9408562.5 Intensity)
- PI3 (peptidase inhibitor 3): (tissue enhanced, 2836799.3 Intensity)
- MYORG: (tissue enriched, 10869908.2 Intensity)
- INTS10: (tissue enhanced, 5423007.1 Intensity)
- NOP58: (group enriched, 29401476.8 Intensity)
- KRT71: (group enriched, 2034864.5 Intensity)
- ACD: (group enriched, 22205957.9 Intensity)
- ASB15 (ankyrin repeat and SOCS box containing 15): (tissue enhanced, 392816.6 Intensity)
- KIAA0408: (group enriched, 1362652.6 Intensity)
- IL17RC: (group enriched, 1166553.6 Intensity)
- SEMA4B: (group enriched, 2720119.8 Intensity)
- LILRB5: (group enriched, 2489132.7 Intensity)
- CARNS1: (group enriched, 11775215.0 Intensity)
- SLC34A1: (tissue enriched, 45518.3 Intensity)
- CCDC88B: (tissue enriched, 111496944.4 Intensity)
- LENG8: (tissue enriched, 2584550.6 Intensity)
- ARHGAP24 (Rho GTPase activating protein 24): (tissue enhanced, 8635317.0 Intensity)
- MET: (group enriched, 104706.0 Intensity)
- GRIK3: (tissue enriched, 5171885.5 Intensity)
- HAL: (tissue enhanced, 96191796.4 Intensity)
- NAP1L5 (nucleosome assembly protein 1 like 5): (tissue enhanced, 32124213.3 Intensity)
- VDR: (tissue enriched, 683900.6 Intensity)
- CRB1: (tissue enriched, 315690.1 Intensity)
- MIA: (group enriched, 598226.1 Intensity)
- ITGAE: (tissue enriched, 13703.0 Intensity)
- TOR2A: (tissue enhanced, 1051893.9 Intensity)
- CDC42EP2: (tissue enhanced, 8922687.6 Intensity)
- NIPBL: (tissue enhanced, 6409107.4 Intensity)
- SNUPN: (tissue enriched, 22823226.6 Intensity)
- TERF2: (group enriched, 995103.9 Intensity)
- LRRC58: (tissue enriched, 1048696.0 Intensity)
- REV3L: (tissue enriched, 636584.8 Intensity)
- ARHGEF5: (group enriched, 921091.4 Intensity)

Gene class: Elevated expression in intestine (tissue (protein))
